RAB-11 recycling endosome morphology variant
Caenorhabditis elegans, WormBase phenotype annotations

Any variation in the form or composition of membrane bound organelles, known as recycling endosomes, positive for the RAB protein RAB-11, that traffic material from early endosomes back to the plasma membrane of the cell, thereby recycling recently endocytosed material to be reused at the plasma membrane.

Identifier: WBPhenotype:0002094
Parent terms: is a recycling endosome morphology variant

Genes whose perturbation gives this phenotype (320):
- vha-6: (RNAi) WBPaper00041129
- nstp-10: (RNAi) WBPaper00041129
- vha-12: (RNAi) WBPaper00041129
- F21D5.5: (RNAi) WBPaper00041129
- algn-13: (RNAi) WBPaper00041129
- vha-1: (RNAi) WBPaper00041129
- uba-1: (RNAi) WBPaper00041129
- rpn-6.1: (RNAi) WBPaper00041129
- his-47: (RNAi) WBPaper00041129
- lsy-2: (RNAi) WBPaper00041129
- eif-2Bepsilon: (RNAi) WBPaper00041129
- his-21: (RNAi) WBPaper00041129
- cchl-1: (RNAi) WBPaper00041129
- eif-3.G: (RNAi) WBPaper00041129
- pab-1: (RNAi) WBPaper00041129
- dnc-1 (Dynactin subunit 1;Dynein associated protein domain-containing protein): (RNAi) WBPaper00041129
- his-15: (RNAi) WBPaper00041129
- fasn-1: (RNAi) WBPaper00041129
- rpl-26: (RNAi) WBPaper00041129
- vha-10: (RNAi) WBPaper00041129
- rpl-19: (RNAi) WBPaper00041129
- his-52: (RNAi) WBPaper00041129
- his-5: (RNAi) WBPaper00041129
- his-37: (RNAi) WBPaper00041129
- let-92: (RNAi) WBPaper00041129
- syx-5: (RNAi) WBPaper00041129
- rpn-8 (26S proteasome non-ATPase regulatory subunit 7): (RNAi) WBPaper00041129
- his-65: (RNAi) WBPaper00041129
- haao-1: (RNAi) WBPaper00041129
- vps-28: (RNAi) WBPaper00041129
- his-51: (RNAi) WBPaper00041129
- his-8: (RNAi) WBPaper00041129
- icd-1: (RNAi) WBPaper00041129
- rpl-22: (RNAi) WBPaper00041129
- ostd-1: (RNAi) WBPaper00041129
- syf-1: (RNAi) WBPaper00041129
- hpo-8 (Very-long-chain (3R)-3-hydroxyacyl-CoA dehydratase hpo-8): (RNAi) WBPaper00041129
- chc-1: (RNAi) WBPaper00041129
- M57.2: (RNAi) WBPaper00041129
- cct-7 (T-complex protein 1 subunit eta): (RNAi) WBPaper00041129
- par-6: (RNAi) WBPaper00041129
- cct-4: (RNAi) WBPaper00041129
- his-28: (RNAi) WBPaper00041129
- his-57 (Histone H2A): (RNAi) WBPaper00041129
- W09D10.5: (RNAi) WBPaper00041129
- cdc-5L: (RNAi) WBPaper00041129
- sco-1: (RNAi) WBPaper00041129
- nud-2: (RNAi) WBPaper00041129
- str-171: (RNAi) WBPaper00041129
- his-53: (RNAi) WBPaper00041129
- his-69: (RNAi) WBPaper00041129
- his-7: (RNAi) WBPaper00041129
- npp-7: (RNAi) WBPaper00041129
- noah-1: (RNAi) WBPaper00041129
- nog-1: (RNAi) WBPaper00041129
- his-61: (RNAi) WBPaper00041129
- skp-1 (mammalian SKIP (Ski interacting protein) homolog): (RNAi) WBPaper00041129
- vps-34: (RNAi) WBPaper00041129
- rps-19: (RNAi) WBPaper00041129
- gspd-1 (Glucose-6-phosphate 1-dehydrogenase): (RNAi) WBPaper00041129
- rpn-3: (RNAi) WBPaper00041129
- abtm-1: (RNAi) WBPaper00041129
- flh-3: (RNAi) WBPaper00041129
- fat-7: (RNAi) WBPaper00041129
- let-711: (RNAi) WBPaper00041129
- rpb-2: (RNAi) WBPaper00041129
- ist-1: (RNAi) WBPaper00041129
- tufm-2: (RNAi) WBPaper00041129
- K11D9.5: (RNAi) WBPaper00041129
- his-6: (RNAi) WBPaper00041129
- his-19: (RNAi) WBPaper00041129
- lyst-1: (RNAi) WBPaper00041129
- fat-6: (RNAi) WBPaper00041129
- rps-17: (RNAi) WBPaper00041129
- his-49: (RNAi) WBPaper00041129
- smgl-1: (RNAi) WBPaper00041129
- pigc-1 (Phosphatidylinositol N-acetylglucosaminyltransferase subunit C): (RNAi) WBPaper00041129
- bicd-1: (RNAi) WBPaper00041129
- smu-2: (RNAi) WBPaper00041129
- snr-6: (RNAi) WBPaper00041129
- cct-1: (RNAi) WBPaper00041129
- eif-2Bdelta: (RNAi) WBPaper00041129
- pbs-5: (RNAi) WBPaper00041129
- T05H4.4: (RNAi) WBPaper00041129
- srpa-72: (RNAi) WBPaper00041129
- toe-1: (RNAi) WBPaper00041129
- arp-1: (RNAi) WBPaper00041129
- his-73: (RNAi) WBPaper00041129
- K08F9.1 (Major facilitator superfamily (MFS) profile domain-containing protein): (RNAi) WBPaper00041129
- B0412.6: (RNAi) WBPaper00041129
- npp-6: (RNAi) WBPaper00041129
- vha-20: (RNAi) WBPaper00041129
- mig-38: (RNAi) WBPaper00041129
- msp-31: (RNAi) WBPaper00041129
- let-607: (RNAi) WBPaper00041129
- let-767: (RNAi) WBPaper00041129
- glf-1: (RNAi) WBPaper00041129
- vars-1: (RNAi) WBPaper00041129
- rpl-10L: (RNAi) WBPaper00041129
- his-38: (RNAi) WBPaper00041129
- R53.4: (RNAi) WBPaper00041129
- B0412.7: (RNAi) WBPaper00041129
- gei-4: (RNAi) WBPaper00041129
- mir-251 (ncRNA): (RNAi) WBPaper00041129
- mrpl-11: (RNAi) WBPaper00041129
- gon-1: (RNAi) WBPaper00041129
- rpa-1 (putative replication factor A 73 kDa subunit): (RNAi) WBPaper00041129
- ZK930.7: (RNAi) WBPaper00041129
- let-805: (RNAi) WBPaper00041129
- spt-16 (FACT complex subunit spt-16): (RNAi) WBPaper00041129
- eif-3.I: (RNAi) WBPaper00041129
- exoc-8: (RNAi) WBPaper00041129
- vha-15: (RNAi) WBPaper00041129
- ulp-2: (RNAi) WBPaper00041129
- his-2: (RNAi) WBPaper00041129
- snap-1 (Alpha-soluble NSF attachment protein;C2H2-type domain-containing protein): (RNAi) WBPaper00041129
- E03H4.8: (RNAi) WBPaper00041129
- pept-1: (RNAi) WBPaper00041129
- ykt-6: (RNAi) WBPaper00041129
- vps-39: (RNAi) WBPaper00041129
- H41C03.1: (RNAi) WBPaper00041129
- nuo-2: (RNAi) WBPaper00041129
- rpl-11.1 (Large ribosomal subunit protein uL5A): (RNAi) WBPaper00041129
- ints-1: (RNAi) WBPaper00041129
- noah-2 (PAN domain protein): (RNAi) WBPaper00041129
- rab-7: (RNAi) WBPaper00041129
- dylt-1: (RNAi) WBPaper00041129
- vha-4: (RNAi) WBPaper00041129
- vps-32.1: (RNAi) WBPaper00041129
- msp-33: (RNAi) WBPaper00041129
- F28C6.11: (RNAi) WBPaper00041129
- his-50: (RNAi) WBPaper00041129
- vha-2: (RNAi) WBPaper00041129
- hmgs-1: (RNAi) WBPaper00041129
- snr-2: (RNAi) WBPaper00041129
- C05C8.7: (RNAi) WBPaper00041129
- pars-1 (proline--tRNA ligase): (RNAi) WBPaper00041129
- tbb-2: (RNAi) WBPaper00041129
- mrpl-4: (RNAi) WBPaper00041129
- rplp-0: (RNAi) WBPaper00041129
- hel-1: (RNAi) WBPaper00041129
- par-5: (RNAi) WBPaper00041129
- uso-1: (RNAi) WBPaper00041129
- snpc-1.1: (RNAi) WBPaper00041129
- hpo-11: (RNAi) WBPaper00041129
- lin-26: (RNAi) WBPaper00041129
- sec-23: (RNAi) WBPaper00041129
- ddr-1: (RNAi) WBPaper00041129
- glo-4: (RNAi) WBPaper00041129
- cdgs-1: (RNAi) WBPaper00041129
- his-44: (RNAi) WBPaper00041129
- pbs-2: (RNAi) WBPaper00041129
- pcf-11: (RNAi) WBPaper00041129
- F49C12.12: (RNAi) WBPaper00041129
- arf-5 (ADP-ribosylation factor): (RNAi) WBPaper00041129
- vps-20: (RNAi) WBPaper00041129
- his-39: (RNAi) WBPaper00041129
- try-3: (RNAi) WBPaper00041129
- cbp-1: (RNAi) WBPaper00041129
- nud-1: (RNAi) WBPaper00041129
- cct-5: (RNAi) WBPaper00041129
- sec-8: (RNAi) WBPaper00041129
- saps-1: (RNAi) WBPaper00041129
- his-55: (RNAi) WBPaper00041129
- atp-4: (RNAi) WBPaper00041129
- his-4: (RNAi) WBPaper00041129
- his-27: (RNAi) WBPaper00041129
- snap-29: (RNAi) WBPaper00041129
- vha-13: (RNAi) WBPaper00041129
- rps-9: (RNAi) WBPaper00041129
- gldi-4 (ZZ-type domain-containing protein): (RNAi) WBPaper00041129
- hsp-6: (RNAi) WBPaper00041129
- teg-4: (RNAi) WBPaper00041129
- his-30: (RNAi) WBPaper00041129
- rps-29: (RNAi) WBPaper00041129
- hmgr-1: (RNAi) WBPaper00041129
- F53G12.12: (RNAi) WBPaper00041129
- wdr-62: (RNAi) WBPaper00041129
- W03C9.5: (RNAi) WBPaper00041129
- his-32: (RNAi) WBPaper00041129
- sftb-1 (Splicing factor 3B subunit 1 domain-containing protein): (RNAi) WBPaper00041129
- algn-11: (RNAi) WBPaper00041129
- R12E2.17: (RNAi) WBPaper00041129
- iars-1: (RNAi) WBPaper00041129
- syx-18: (RNAi) WBPaper00041129
- his-40: (RNAi) WBPaper00041129
- etr-1: (RNAi) WBPaper00041129
- ran-1: (RNAi) WBPaper00041129
- dbr-1: (RNAi) WBPaper00041129
- acs-1: (RNAi) WBPaper00041129
- his-63: (RNAi) WBPaper00041129
- vps-11: (RNAi) WBPaper00041129
- hars-1: (RNAi) WBPaper00041129
- rpl-18A (Large ribosomal subunit protein eL20): (RNAi) WBPaper00041129
- ril-1 (RNAi-Induced Longevity): (RNAi) WBPaper00041129
- msp-45: (RNAi) WBPaper00041129
- rps-2: (RNAi) WBPaper00041129
- eif-3.F: (RNAi) WBPaper00041129
- rab-5: (RNAi) WBPaper00041129
- rpl-14: (RNAi) WBPaper00041129
- gbf-1: (RNAi) WBPaper00041129
- hpo-19 (NADH-cytochrome b5 reductase): (RNAi) WBPaper00041129
- C32E8.9: (RNAi) WBPaper00041129
- ggtb-1 (putative geranylgeranyl transferase type-2 subunit beta): (RNAi) WBPaper00041129
- pgm-2: (RNAi) WBPaper00041129
- mdmh-35: (RNAi) WBPaper00041129
- rpl-3: (RNAi) WBPaper00041129
- par-1 (Serine/threonine-protein kinase par-1): (RNAi) WBPaper00041129
- prp-9: (RNAi) WBPaper00041129
- inf-1: (RNAi) WBPaper00041129
- his-22: (RNAi) WBPaper00041129
- sptl-1: (RNAi) WBPaper00041129
- sna-3: (RNAi) WBPaper00041129
- rpl-30: (RNAi) WBPaper00041129
- rpl-5: (RNAi) WBPaper00041129
- atx-2: (RNAi) WBPaper00041129
- npp-3: (RNAi) WBPaper00041129
- W09H1.4: (RNAi) WBPaper00041129
- stt-3: (RNAi) WBPaper00041129
- F37B12.3: (RNAi) WBPaper00041129
- paa-1: (RNAi) WBPaper00041129
- phy-2: (RNAi) WBPaper00041129
- cni-1: (RNAi) WBPaper00041129
- his-54: (RNAi) WBPaper00041129
- ostb-1 (Dolichyl-diphosphooligosaccharide--protein glycosyltransferase 48 kDa subunit): (RNAi) WBPaper00041129
- atp-2: (RNAi) WBPaper00041129
- his-33: (RNAi) WBPaper00041129
- B0280.11: (RNAi) WBPaper00041129
- unc-32: (RNAi) WBPaper00041129
- rack-1: (RNAi) WBPaper00041129
- ntl-2.1: (RNAi) WBPaper00041129
- sca-1: (RNAi) WBPaper00041129
- Y17G7B.18: (RNAi) WBPaper00041129
- sec-12 (WD_REPEATS_REGION domain-containing protein): (RNAi) WBPaper00041129
- sec-10: (RNAi) WBPaper00041129
- svop-1: (RNAi) WBPaper00041129
- spl-1 (Sphingosine-1-phosphate lyase): (RNAi) WBPaper00041129
- snr-5: (RNAi) WBPaper00041129
- rpl-35A: (RNAi) WBPaper00041129
- his-18: (RNAi) WBPaper00041129
- vha-8: (RNAi) WBPaper00041129
- rps-15: (RNAi) WBPaper00041129
- K08F9.3: (RNAi) WBPaper00041129
- F57B9.3: (RNAi) WBPaper00041129
- nhr-227: (RNAi) WBPaper00041129
- vha-17: (RNAi) WBPaper00041129
- rps-3A: (RNAi) WBPaper00041129
- msp-152: (RNAi) WBPaper00041129
- snr-4: (RNAi) WBPaper00041129
- lpin-1: (RNAi) WBPaper00041129
- sec-20: (RNAi) WBPaper00041129
- cht-6: (RNAi) WBPaper00041129
- ZC262.7 (Kinesin motor domain-containing protein): (RNAi) WBPaper00041129
- pas-6 (Proteasome subunit alpha type-1): (RNAi) WBPaper00041129
- his-62: (RNAi) WBPaper00041129
- his-45: (RNAi) WBPaper00041129
- nstp-2: (RNAi) WBPaper00041129
- lmd-2: (RNAi) WBPaper00041129
- sec-24.2: (RNAi) WBPaper00041129
- ins-17: (RNAi) WBPaper00041129
- pod-2: (RNAi) WBPaper00041129
- his-3 (Histone H2A): (RNAi) WBPaper00041129
- his-20: (RNAi) WBPaper00041129
- pas-5: (RNAi) WBPaper00041129
- M117.3: (RNAi) WBPaper00041129
- mdt-15: (RNAi) WBPaper00041129
- his-11: (RNAi) WBPaper00041129
- atp-3: (RNAi) WBPaper00041129
- haf-4: (RNAi) WBPaper00041129
- rpn-11: (RNAi) WBPaper00041129
- rpl-7: (RNAi) WBPaper00041129
- cmd-1: (RNAi) WBPaper00041129
- lgc-54: (RNAi) WBPaper00041129
- alh-4: (RNAi) WBPaper00041129
- pas-4: (RNAi) WBPaper00041129
- par-3: (RNAi) WBPaper00041129
- T23B3.8: (RNAi) WBPaper00041129
- tin-44: (RNAi) WBPaper00041129
- sars-2: (RNAi) WBPaper00041129
- let-70: (RNAi) WBPaper00041129
- F17E9.3: (RNAi) WBPaper00041129
- C53H9.2: (RNAi) WBPaper00041129
- cct-2 (T-complex protein 1 subunit beta): (RNAi) WBPaper00041129
- rps-10: (RNAi) WBPaper00041129
- C37C3.2: (RNAi) WBPaper00041129
- F10E7.9: (RNAi) WBPaper00041129
- T24B8.7 (UBA domain-containing protein): (RNAi) WBPaper00041129
- his-17: (RNAi) WBPaper00041129
- rab-10: (RNAi) WBPaper00041129
- R08D7.7: (RNAi) WBPaper00041129
- mvk-1: (RNAi) WBPaper00041129
- gob-1: (RNAi) WBPaper00041129
- tnt-2: (RNAi) WBPaper00041129
- bli-3: (RNAi) WBPaper00041129
- timm-17B.1: (RNAi) WBPaper00041129
- duox-2: (RNAi) WBPaper00041129
- aps-1: (RNAi) WBPaper00041129
- pbs-3: (RNAi) WBPaper00041129
- atp-5: (RNAi) WBPaper00041129
- rps-15A: (RNAi) WBPaper00041129
- snr-1: (RNAi) WBPaper00041129
- nduf-9: (RNAi) WBPaper00041129
- atp-1: (RNAi) WBPaper00041129
- eat-3: (RNAi) WBPaper00041129
- vha-9: (RNAi) WBPaper00041129
- sec-6: (RNAi) WBPaper00041129
- R04F11.2: (RNAi) WBPaper00041129
- unc-116: (RNAi) WBPaper00041129
- laat-1: (RNAi) WBPaper00041129
- rpt-6: (RNAi) WBPaper00041129
- del-5: (RNAi) WBPaper00041129
- hpo-34: (RNAi) WBPaper00041129
- rpt-3: (RNAi) WBPaper00041129
- his-1: (RNAi) WBPaper00041129
- mog-5: (RNAi) WBPaper00041129
- sec-15: (RNAi) WBPaper00041129
- pbs-4: (RNAi) WBPaper00041129
- hgrs-1: (RNAi) WBPaper00041129
- rpt-4: (RNAi) WBPaper00041129
- mfap-1 (Microfibrillar-associated protein 1): (RNAi) WBPaper00041129
